Organism: Homo sapiens
Source: Rat Genome Database disease ontology annotations
Evidence codes: IAGP association of genotype and phenotype

Genes annotated directly (1):
- ATP1A2 (ATPase Na+/K+ transporting subunit alpha 2): IAGP from ClinVar PMID:16344534

Disease: Familial Basilar Migraine
Identifier: DOID:9005462
Parent terms: is a migraine
